Organism: Homo sapiens
Source: ChEA3 tissue library, hematopoietic
Content: genes co-expressed with the factor in samples of this tissue

Co-expressed genes (300):
AHNAK, MCL1, VIM, PTGER4, HTR7, LMNA, BCL6, STX11, GAS7, VSIR, IL13RA1, TLR4, JUNB, KLF6, FOSL2, FLNA, CACNA2D4, TLR2, ANXA1, IFFO2, ARHGEF10L, ITGB2, MYADM, CTSZ, TNFAIP3,
STAC3, MAN2B1, ZFP36, CFP, CYBA, PREX1, VCAN, TRIB1, SAMHD1, PPP1R15A, RELT, ARHGAP4, DMXL2, NLRP3, PLXNB2, KLF4, TPPP3, NPEPL1, LYZ, NFKBIZ, MYO1G, APLP2, GAA, TKTL2, DOCK2,
SGK1, CSRNP1, H1-10, EFHD2, ADGRA2, MPEG1, ETS2, ELF4, UNC93B1, ACADVL, OTUD1, SPI1, CCNL1, MAFB, SUN2, ESYT2, UBC, DUSP1, PER1, PIM3, NFKBIA, ZC3H12A, FUT4, CRIP1, KIFC2,
LTB4R2, SOCS3, FRAT1, AIFM3, SRGN, EMILIN2, CEBPD, CARD9, INPPL1, TMEM170B, HLA-B, CHMP4B, MEF2D, HEXB, CD93, FOSB, FLT3, CHPF2, RP13-128O4.3, ITPRID2, ARHGAP45, ADGRE5, SLC15A3, GRINA, S100A10,
CST3, KLF13, RAB11FIP1, ZYX, SH3BP1, PARP10, RPS6KA4, FBRS, GRN, IL10RA, MIDN, EMB, METRNL, RNASET2, TCIRG1, PPP1R15B, TREM1, RNF166, ACAP3, TGOLN2, OS9, ARTN, SERTAD2, APOBR, PLEKHM2,
ARL8A, RALGDS, OGFR, TMSB10, HLX, PHLDA1, MID1IP1, ZNF185, CD300E, TCF3P1, AKIRIN2, TPPP, BTG1, MFSD1, KLF2, FCGR1BP, SIRPA, SLC38A10, TNFRSF10B, MARCKSL1P1, MS4A6A, FMNL1, TBC1D9B, RGCC, PLCG2,
PURB, CLCN7, RXFP2, PPTC7, ITGA7, MYO1F, ADAM8, KCNQ1, PTP4A1, MAPKAPK2, HDAC10, RP11-488L18.4, IMPDH1, NCKAP1L, COL9A2, SPATA2L, PRLR, GMIP, LAMP1, PARP8, LILRB4, RAB5C, MYO15B, MACROH2A1, DLG4,
RP11-958N24.1, OSBPL5, STAT6, ABCD1, THEMIS2, PKD1P1, TSC22D3, IRAK3, ATF3, PTGER2, CFD, NUFIP2, HLA-A, ZDHHC20, SLC75A1, JUN, HLA-C, NFIL3, MAPK8IP3, LRCH4, IRS2, CCDC88B, BHLHE40, ACSL1, ABHD17A,
FLNB, ATG16L2, MAP7D1, AKT1, PLCB2, GPR183, GOLGA8N, CSTA, ZNF503, ARHGEF1, MS4A14, ZFAND5, CIMAP1B, RNF130, RARA, LCP1, EHBP1L1, SBNO2, PFKFB3, LIMD2, ARRB2, PLEC, RP11-1212A22.1, PIWIL4, DGKZ,
TMEM259, TPP1, AOAH, SCPEP1, RRAD, HACD4, CYTH4, SLC6A6, ATP2B1, IL1B, CICP14, RHOB, IER2, PARVG, NCOR2, DENND3, CLASRP, ATXN1L, GRK2, STK17B, PELI1, TP53INP2, KDM2A, MS4A6E, RP11-12A2.1,
ATP8B4, GABARAPL1, RPL23AP42, RNF19B, PPP1R9B, AP5B1, PNPLA2, PLK3, TYK2, TRA2B, SMPDL3A, JUND, SH3BP2, CITED2, GNAI2, FCGR1CP, RRP12, LENG8, IQGAP1, FES, TLDC2, KLF11, CCR1, TICAM1, KCNAB2,
RPL26, PNPLA6, CAPN2, PTK2B, USF2, RPS24, UPP1, IRF2BP2, CDKN1B, MBNL1, ATXN7L3, WAS, MAP3K1, TYMP, ANAPC2, PLEKHO2, EHD1, TXNIP, WASH5P, TAP2, GLIPR1, AC013444.1, GPX1, NOD2, ZBTB7B

Transcription factor: AHR (aryl hydrocarbon receptor)
